SMAD4 (SMAD family member 4)
Homo sapiens, ChEA3 tissue library, lymphatic

Content: genes co-expressed with the factor in samples of this tissue

Co-expressed genes (300):
TNKS2, PIK3CA, ICE1, RNF169, KDM3B, ZC3H11A, SCAF8, DICER1, SP3, CLASP2, USP25, DYRK1A, ATP11B, SP1, WAPL, KLHL24, HIPK3, STAM2, FBXL3, ARFGEF1, RBM27, ICE2, PELI2, VPS13D, AGFG1,
MED13, ZBTB34, AHCTF1, BRWD1, MGA, ARHGAP5, USP24, VPS54, MTR, KIDINS220, UBR5, RB1CC1, RANBP2, TAPT1, CEP350, TRIP12, CLN5, RALGAPA1, ITCH, MTMR10, GSK3B, ERBIN, ELF2, USP34, TLK2,
GTF2A1, ELK4, FRYL, XPO4, ZNF148, TASOR, ANKRD17, ACVR2B, SMCHD1, PTAR1, SENP6, RICTOR, UBR3, CDK13, NIN, MBTD1, DOP1A, STRN, TCP11L2, ALMS1, SACS, H1-4, BIRC6, ROCK2, NCOA1,
PDS5A, FNTA, ZDHHC2, ATG2B, MAP3K2, ZFX, UBXN7, NUFIP2, RAPGEF2, INTS2, CAPN7, SPAG9, CREBRF, SETD2, NAA30, HECTD1, CHD6, ZBTB18, SLK, RALGAPB, CCNT1, DCAF16, APC, EIF4B, ZNF623,
PURB, JMJD1C, AFF1, PWWP2A, RMND5A, NIPBL, BPNT2, KIAA1143, PCM1, MED13L, TNKS, SNX13, RABGAP1, PKN2, CACUL1, PJA2, MSL2, PHF20L1, CHD1, KLHL11, POU2F1, PIKFYVE, ZNF124, ZNF160, ANKIB1,
BPTF, VPS13C, TET2, ZBTB37, DGKE, ZYG11B, UTRN, BRWD3, KDM3A, NPHP3, PHF3, TOP2B, TRIP11, ARHGAP26, CDK17, ATL2, TMEM65, BTBD7, STARD7, RYK, ASH1L, DMXL1, KDM5A, MLLT10, TTC3,
ACAP2, KANSL1L, WSB1, CEP68, USP32, KANSL1, STAG1, CAND1, ZNF510, MIB1, PANK3, TACC1, DIS3, DNAJC13, LYST, ZNF37A, ZNF12, RBM15B, PCF11, HERC1, PPP6R3, FER, TIGD1, MEX3C, RP11-201O14.1,
AFF4, ERCC6L2, RP11-631M6.3, ZNF398, ABHD17B, SCAF11, ETV6, PCMTD1, FGF13, PTP4A2, ABT1P1, DGKH, BMPR2, KAT6A, SMCR8, RBM33, RAP2B, RNF38, MAN2A1, PSME4, MYO9A, MACF1, MFN1, PIK3C3, EPS15,
ATP7A, LEMD3, PHC3, SECISBP2L, BAZ1B, SESTD1, ZFYVE16, CUL4A, BRD10, PPP4R3A, SMU1, MYCBP2, PRP4K, ARL10, EGLN1, UBQLN1, NBAS, SLF2, ITPR2, SUDS3, RP11-274B21.1, ZBTB41, GLS, ABI2, PBRM1,
ANAPC1, RC3H1, RP11-797J4.1, VAV3, ZNF518B, QKI, REST, HDAC4, TCF20, ZNF639, SF3B1, AGO1, PCNX4, ZNF264, TMEM248, CHD8, DLG1, RAPGEF5, MAPK8, KCTD20, PIAS1, FHIP2A, ZNF329, BRAF, NSD1,
NR3C2, APPL1, LCLAT1, RUFY3, PURA, TMOD2, PDZD8, MKLN1, CNST, TEX10, GAB2, MLH3, RAB21, USP9X, SYNE2, USP7, NUP153, ZNF609, NEK7, INTU, PAPOLA, RP11-484L7.2, SLAIN1, EDEM1, RP11-627K11.3,
GTF3C4, RP1-134O19.3, LIN7C, FOXO3, RP11-477E3.2, HBP1, IFNAR1, KMT5B, ARL5A, CREBBP, SEC24B, H4C2, CHML, DHX36, BOD1L1, CRKL, UBR4, AC104058.1, CHD9, CDYL, AKAP11, YBX1P3, SAMD8, RP11-632K20.7, PICALM
